Phenotype: sensitive to magnesium chloride and sodium dodecyl sulfate (part 2 of 3)
Species: Schizosaccharomyces pombe
Database: PomBase single-locus phenotype annotations
Description: A phenotype observed in the vegetative growth phase of the life cycle in which cells show increased sensitivity to a combination of magnesium chloride and sodium dodecyl sulfate. Cells stop growing (and may die) at concentrations of magnesium chloride and sodium dodecyl sulfate that allow wild type cells to grow.
Identifier: FYPO:0009088
Synonyms: hypersensitive to magnesium chloride and SDS; hypersensitive to magnesium chloride and sodium dodecyl sulfate; sensitive to magnesium chloride and SDS; sensitive to magnesium chloride and SDS during vegetative growth; sensitive to magnesium chloride and SDS in combination; sensitive to magnesium chloride and sodium dodecyl sulfate during vegetative growth
Parent terms: is a increased sensitivity to chemical during vegetative growth

Genes whose perturbation gives this phenotype, continued:
- lcb4: lcb4delta (deletion, cell growth assay) PMID:37787768
- leo1: leo1delta (deletion, cell growth assay) PMID:37787768
- les1: les1delta (deletion, cell growth assay) PMID:37787768
- leu1: leu1delta (deletion, cell growth assay) PMID:37787768
- leu2: leu2delta (deletion, cell growth assay) PMID:37787768
- leu3: leu3delta (deletion, cell growth assay) PMID:37787768
- leu5: leu5delta (deletion, cell growth assay) PMID:37787768
- lip2: lip2delta (deletion, cell growth assay) PMID:37787768
- lmb1: lmb1delta (deletion, cell growth assay) PMID:37787768
- lnp1: lnp1delta (deletion, cell growth assay) PMID:37787768
- los1: los1delta (deletion, cell growth assay) PMID:37787768
- loz1: loz1delta (deletion, cell growth assay) PMID:37787768
- lsb4: lsb4delta (deletion, cell growth assay) PMID:37787768
- lsc1: lsc1delta (deletion, cell growth assay) PMID:37787768
- lsg1: lsg1delta (deletion, cell growth assay) PMID:37787768
- lsk1 (P-TEFb-associated cyclin-dependent protein kinase Lsk1): lsk1delta (deletion, cell growth assay) PMID:37787768
- lsm1: lsm1delta (deletion, cell growth assay) PMID:37787768
- lsm8: lsm8delta (deletion, cell growth assay) PMID:37787768
- ltc1: ltc1delta (deletion, cell growth assay) PMID:37787768
- lvs1: lvs1delta (deletion, cell growth assay) PMID:37787768
- lys1: lys1delta (deletion, cell growth assay) PMID:37787768
- lys12 (homoisocitrate dehydrogenase Lys12): lys12delta (deletion, cell growth assay) PMID:37787768
- lys2: lys2delta (deletion, cell growth assay) PMID:37787768
- lys4: lys4delta (deletion, cell growth assay) PMID:37787768
- lys9: lys9delta (deletion, cell growth assay) PMID:37787768
- mae1: mae1delta (deletion, cell growth assay) PMID:37787768
- mag2: mag2delta (deletion, cell growth assay) PMID:37787768
- mak3: mak3delta (deletion, cell growth assay) PMID:37787768
- mam3: mam3delta (deletion, cell growth assay) PMID:37787768
- mam301: mam301delta (deletion, cell growth assay) PMID:37787768
- mam4: mam4delta (deletion, cell growth assay) PMID:37787768
- mba1: mba1delta (deletion, cell growth assay) PMID:37787768
- mce1: mce1delta (deletion, cell growth assay) PMID:37787768
- mcl1: mcl1delta (deletion, cell growth assay) PMID:37787768
- mcp4: mcp4delta (deletion, cell growth assay) PMID:37787768
- mcp6 (horsetail movement protein Hrs1/Mcp6): mcp6delta (deletion, cell growth assay) PMID:37787768
- mcs4: mcs4delta (deletion, cell growth assay) PMID:37787768
- mde4: mde4delta (deletion, cell growth assay) PMID:37787768
- mdh1: mdh1delta (deletion, cell growth assay) PMID:37787768
- med1: med1delta (deletion, cell growth assay) PMID:37787768
- med13 (mediator complex subunit Med13): med13delta (deletion, cell growth assay) PMID:37787768
- med18: med18delta (deletion, cell growth assay) PMID:37787768
- med20: med20delta (deletion, cell growth assay) PMID:37787768
- med6: med6delta (deletion, cell growth assay) PMID:37787768
- mek1 (meiosis-specific serine/threonine protein kinase): mek1delta (deletion, cell growth assay) PMID:37787768
- mep33: mep33delta (deletion, cell growth assay) PMID:37787768
- met11: met11delta (deletion, cell growth assay) PMID:37787768
- met16 (phosphoadenylyl-sulfate reductase (thioredoxin)): met16delta (deletion, cell growth assay) PMID:37787768
- met17: met17delta (deletion, cell growth assay) PMID:37787768
- met8: met8delta (deletion, cell growth assay) PMID:37787768
- meu10: meu10delta (deletion, cell growth assay) PMID:37787768
- meu13: meu13delta (deletion, cell growth assay) PMID:37787768
- meu22: meu22delta (deletion, cell growth assay) PMID:37787768
- meu23: meu23delta (deletion, cell growth assay) PMID:37787768
- meu29: meu29delta (deletion, cell growth assay) PMID:37787768
- mex67: mex67delta (deletion, cell growth assay) PMID:37787768
- mfm3: mfm3delta (deletion, cell growth assay) PMID:37787768
- mfs1: mfs1delta (deletion, cell growth assay) PMID:37787768
- mfs3: mfs3delta (deletion, cell growth assay) PMID:37787768
- mga2: mga2delta (deletion, cell growth assay) PMID:37787768
- mgr2: mgr2delta (deletion, cell growth assay) PMID:37787768
- mgs1: mgs1delta (deletion, cell growth assay) PMID:37787768
- mhf2: mhf2delta (deletion, cell growth assay) PMID:37787768
- mic19: mic19delta (deletion, cell growth assay) PMID:37787768
- mid1: mid1delta (deletion, cell growth assay) PMID:37787768
- mid2: mid2delta (deletion, cell growth assay) PMID:37787768
- mim1: mim1delta (deletion, cell growth assay) PMID:37787768
- mix23 (protein mix23): mix23delta (deletion, cell growth assay) PMID:37787768
- mmb1: mmb1delta (deletion, cell growth assay) PMID:37787768
- mmc1: mmc1delta (deletion, cell growth assay) PMID:37787768
- mmd1: mmd1delta (deletion, cell growth assay) PMID:37787768
- mme1: mme1delta (deletion, cell growth assay) PMID:37787768
- mmf2: mmf2delta (deletion, cell growth assay) PMID:37787768
- mmp1: mmp1delta (deletion, cell growth assay) PMID:37787768
- mms1 (E3 ubiquitin ligase complex subunit Mms1): mms1delta (deletion, cell growth assay) PMID:37787768
- mnl1: mnl1delta (deletion, cell growth assay) PMID:37787768
- moa1: moa1delta (deletion, cell growth assay) PMID:37787768
- mod5: mod5delta (deletion, cell growth assay) PMID:37787768
- mpc2: mpc2delta (deletion, cell growth assay) PMID:37787768
- mph1: mph1delta (deletion, cell growth assay) PMID:37787768
- mpn1: mpn1delta (deletion, cell growth assay) PMID:37787768
- mpp6: mpp6delta (deletion, cell growth assay) PMID:37787768
- mpr1: mpr1delta (deletion, cell growth assay) PMID:37787768
- mre11: mre11delta (deletion, cell growth assay) PMID:37787768
- mrf1 (peptide chain release factor): mrf1delta (deletion, cell growth assay) PMID:37787768
- mrpl1: mrpl1delta (deletion, cell growth assay) PMID:37787768
- mrpl44: mrpl44delta (deletion, cell growth assay) PMID:37787768
- mrpl50: mrpl50delta (deletion, cell growth assay) PMID:37787768
- mrs2: mrs2delta (deletion, cell growth assay) PMID:37787768
- mrt4 (mRNA turnover and ribosome assembly protein Mrt4): mrt4delta (deletion, cell growth assay) PMID:37787768
- msh1: msh1delta (deletion, cell growth assay) PMID:37787768
- mso1: mso1delta (deletion, cell growth assay) PMID:37787768
- mss1: mss1delta (deletion, cell growth assay) PMID:37787768
- mss116: mss116delta (deletion, cell growth assay) PMID:37787768
- mtd1: mtd1delta (deletion, cell growth assay) PMID:37787768
- mtf2: mtf2delta (deletion, cell growth assay) PMID:37787768
- mti2: mti2delta (deletion, cell growth assay) PMID:37787768
- mtl16: mtl16delta (deletion, cell growth assay) PMID:37787768
- mtl2: mtl2delta (deletion, cell growth assay) PMID:37787768
- mtl3: mtl3delta (deletion, cell growth assay) PMID:37787768
- mto1: mto1delta (deletion, cell growth assay) PMID:37787768
- mto2: mto2delta (deletion, cell growth assay) PMID:37787768
- mtq2: mtq2delta (deletion, cell growth assay) PMID:37787768
- mtx1: mtx1delta (deletion, cell growth assay) PMID:37787768
- mub1: mub1delta (deletion, cell growth assay) PMID:37787768
- mug100: mug100delta (deletion, cell growth assay) PMID:37787768
- mug111: mug111delta (deletion, cell growth assay) PMID:37787768
- mug112: mug112delta (deletion, cell growth assay) PMID:37787768
- mug113 (protein mug113): mug113delta (deletion, cell growth assay) PMID:37787768
- mug117: mug117delta (deletion, cell growth assay) PMID:37787768
- mug123: mug123delta (deletion, cell growth assay) PMID:37787768
- mug157: mug157delta (deletion, cell growth assay) PMID:37787768
- mug166: mug166delta (deletion, cell growth assay) PMID:37787768
- mug176: mug176delta (deletion, cell growth assay) PMID:37787768
- mug177: mug177delta (deletion, cell growth assay) PMID:37787768
- mug191: mug191delta (deletion, cell growth assay) PMID:37787768
- mug24: mug24delta (deletion, cell growth assay) PMID:37787768
- mug27: mug27delta (deletion, cell growth assay) PMID:37787768
- mug58: mug58delta (deletion, cell growth assay) PMID:37787768
- mug62: mug62delta (deletion, cell growth assay) PMID:37787768
- mug65: spo73delta (deletion, cell growth assay) PMID:37787768
- mug72: mug72delta (deletion, cell growth assay) PMID:37787768
- mug8: mug8delta (deletion, cell growth assay) PMID:37787768
- mus7: mus7delta (deletion, cell growth assay) PMID:37787768
- mvp1: mvp1delta (deletion, cell growth assay) PMID:37787768
- myo51: myo51delta (deletion, cell growth assay) PMID:37787768
- myo52: myo52delta (deletion, cell growth assay) PMID:37787768
- myp2: myp2delta (deletion, cell growth assay) PMID:37787768
- nap1: nap1delta (deletion, cell growth assay) PMID:37787768
- nas2: nas2delta (deletion, cell growth assay) PMID:37787768
- nat1: nat1delta (deletion, cell growth assay) PMID:37787768
- nat2: nat2delta (deletion, cell growth assay) PMID:37787768
- nbl1: nbl1delta (deletion, cell growth assay) PMID:37787768
- nbr1: nbr1delta (deletion, cell growth assay) PMID:37787768
- nbs1: nbs1delta (deletion, cell growth assay) PMID:37787768
- nce103: nce103delta (deletion, cell growth assay) PMID:37787768
- nem1: nem1delta (deletion, cell growth assay) PMID:37787768
- nem2: nem2delta (deletion, cell growth assay) PMID:37787768
- new11: new11delta (deletion, cell growth assay) PMID:37787768
- new20: new20delta (deletion, cell growth assay) PMID:37787768
- new25: new25delta (deletion, cell growth assay) PMID:37787768
- nfu1: nfu1delta (deletion, cell growth assay) PMID:37787768
- ngg1: ngg1delta (deletion, cell growth assay) PMID:37787768
- nhe1: nhe1delta (deletion, cell growth assay) PMID:37787768
- nht1: nht1delta (deletion, cell growth assay) PMID:37787768
- nif1: nif1delta (deletion, cell growth assay) PMID:37787768
- nod1: nod1delta (deletion, cell growth assay) PMID:37787768
- nop16: nop16delta (deletion, cell growth assay) PMID:37787768
- not2: not2delta (deletion, cell growth assay) PMID:37787768
- npp106: npp106delta (deletion, cell growth assay) PMID:37787768
- nrg1: nrg1delta (deletion, cell growth assay) PMID:37787768
- nrl1: nrl1delta (deletion, cell growth assay) PMID:37787768
- nse5: nse5delta (deletion, cell growth assay) PMID:37787768
- nse6: nse6delta (deletion, cell growth assay) PMID:37787768
- nst1: nst1delta (deletion, cell growth assay) PMID:37787768
- nto1: nto1delta (deletion, cell growth assay) PMID:37787768
- nud3: nud3delta (deletion, cell growth assay) PMID:37787768
- num1: num1delta (deletion, cell growth assay) PMID:37787768
- nup124 (nucleoporin Nup124): nup124delta (deletion, cell growth assay) PMID:37787768
- nup132: nup132delta (deletion, cell growth assay) PMID:37787768
- nup37: nup37delta (deletion, cell growth assay) PMID:37787768
- nup60: nup60delta (deletion, cell growth assay) PMID:37787768
- nup61: nup61delta (deletion, cell growth assay) PMID:37787768
- nur1: nur1delta (deletion, cell growth assay) PMID:37787768
- nus1: nus1delta (deletion, cell growth assay) PMID:37787768
- nvj2: nvj2delta (deletion, cell growth assay) PMID:37787768
- nxt3: nxt3delta (deletion, cell growth assay) PMID:37787768
- oca8: oca8delta (deletion, cell growth assay) PMID:37787768
- oct1: oct1delta (deletion, cell growth assay) PMID:37787768
- oga1: oga1delta (deletion, cell growth assay) PMID:37787768
- ogm1: ogm1delta (deletion, cell growth assay) PMID:37787768
- ogm4: ogm4delta (deletion, cell growth assay) PMID:37787768
- omh5: omh5delta (deletion, cell growth assay) PMID:37787768
- omh6: omh6delta (deletion, cell growth assay) PMID:37787768
- ort1: ort1delta (deletion, cell growth assay) PMID:37787768
- osh3: osh3delta (deletion, cell growth assay) PMID:37787768
- osh42: osh42delta (deletion, cell growth assay) PMID:37787768
- otu1: otu1delta (deletion, cell growth assay) PMID:37787768
- otu2: otu2delta (deletion, cell growth assay) PMID:37787768
- oxa102: oxa102delta (deletion, cell growth assay) PMID:37787768
- oxr1: oxr1delta (deletion, cell growth assay) PMID:37787768
- pab2: pab2delta (deletion, cell growth assay) PMID:37787768
- pabp: pabpdelta (deletion, cell growth assay) PMID:37787768
- pac3: pac3delta (deletion, cell growth assay) PMID:37787768
- pac4: pac4delta (deletion, cell growth assay) PMID:37787768
- paf1: paf1delta (deletion, cell growth assay) PMID:37787768
- pal2: pal2delta (deletion, cell growth assay) PMID:37787768
- pan1: pan1delta (deletion, cell growth assay) PMID:37787768
- pan2: pan2delta (deletion, cell growth assay) PMID:37787768
- pan3: pan3delta (deletion, cell growth assay) PMID:37787768
- pas1: pas1delta (deletion, cell growth assay) PMID:37787768
- pcc1 (transcriptional regulator Pcc1): pcc1delta (deletion, cell growth assay) PMID:37787768
- pcf2: pcf2delta (deletion, cell growth assay) PMID:37787768
- pck1: pck1delta (deletion, cell growth assay) PMID:37787768
- pdc2: pdc2delta (deletion, cell growth assay) PMID:37787768
- pdi4: pdi4delta (deletion, cell growth assay) PMID:37787768
- pdi5: pdi5delta (deletion, cell growth assay) PMID:37787768
- pdp1: pdp1delta (deletion, cell growth assay) PMID:37787768
- pdp2: pdp2delta (deletion, cell growth assay) PMID:37787768
- pdt1: pdt1delta (deletion, cell growth assay) PMID:37787768
- pef1: pef1delta (deletion, cell growth assay) PMID:37787768
- pep3 (ubiquitin-protein ligase E3): pep3delta (deletion, cell growth assay) PMID:37787768
- pet1: pet1delta (deletion, cell growth assay) PMID:37787768
- pet117: pet117delta (deletion, cell growth assay) PMID:37787768
- pet127: pet127delta (deletion, cell growth assay) PMID:37787768
- pet802: pet802delta (deletion, cell growth assay) PMID:37787768
- pex1 (AAA family ATPase Pex1): pex1delta (deletion, cell growth assay) PMID:37787768
- pex11 (peroxin pex11): pex11delta (deletion, cell growth assay) PMID:37787768
- pex12: pex12delta (deletion, cell growth assay) PMID:37787768
- pex13: pex13delta (deletion, cell growth assay) PMID:37787768
- pex14: pex14delta (deletion, cell growth assay) PMID:37787768
- pex19: pex19delta (deletion, cell growth assay) PMID:37787768
- pex3: pex3delta (deletion, cell growth assay) PMID:37787768
- pex5: pex5delta (deletion, cell growth assay) PMID:37787768
- pex6: pex6delta (deletion, cell growth assay) PMID:37787768
- pex7: pex7delta (deletion, cell growth assay) PMID:37787768
- pex8: pex8delta (deletion, cell growth assay) PMID:37787768
- pfa3: pfa3delta (deletion, cell growth assay) PMID:37787768
- pfa5 (palmitoyltransferase Pfa5): pfa5delta (deletion, cell growth assay) PMID:37787768
- pfd5: pfd5delta (deletion, cell growth assay) PMID:37787768
- pgl1: pgl1delta (deletion, cell growth assay) PMID:37787768
- pgm2: pgm2delta (deletion, cell growth assay) PMID:37787768
- pha2: pha2delta (deletion, cell growth assay) PMID:37787768
- pho841: pho841delta (deletion, cell growth assay) PMID:37787768
- php2: php2delta (deletion, cell growth assay) PMID:37787768
- php3: php3delta (deletion, cell growth assay) PMID:37787768
- php5: php5delta (deletion, cell growth assay) PMID:37787768
- pht1: pht1delta (deletion, cell growth assay) PMID:37787768
- pib2: pib2delta (deletion, cell growth assay) PMID:37787768
- pik3: pik3delta (deletion, cell growth assay) PMID:37787768
- pin1: pin1delta (deletion, cell growth assay) PMID:37787768
- pka1: pka1delta (deletion, cell growth assay) PMID:37787768
- pku80: pku80delta (deletion, cell growth assay) PMID:37787768
- plb2: plb2delta (deletion, cell growth assay) PMID:37787768
- plb3: plb3delta (deletion, cell growth assay) PMID:37787768
- plc1: plc1delta (deletion, cell growth assay) PMID:37787768
- pli1 (SUMO E3 ligase Pli1): pli1delta (deletion, cell growth assay) PMID:37787768
- plr1: plr1delta (deletion, cell growth assay) PMID:37787768
- plt1: plt1delta (deletion, cell growth assay) PMID:37787768
- pma2: pma2delta (deletion, cell growth assay) PMID:37787768
- pmp1: pmp1delta (deletion, cell growth assay) PMID:37787768
- pmp31: pmp31delta (deletion, cell growth assay) PMID:37787768
- pmr1: pmr1delta (deletion, cell growth assay) PMID:37787768
- pmt3 (small ubiquitin-like modifier pmt3): pmt3delta (deletion, cell growth assay) PMID:37787768
- pnc1: pnc1delta (deletion, cell growth assay) PMID:37787768
- png1: png1delta (deletion, cell growth assay) PMID:37787768
- png2: png2delta (deletion, cell growth assay) PMID:37787768
- pof12: pof12delta (deletion, cell growth assay) PMID:37787768
- pof13: pof13delta (deletion, cell growth assay) PMID:37787768
- pof15 (F-box protein): pof15delta (deletion, cell growth assay) PMID:37787768
- pof2: pof2delta (deletion, cell growth assay) PMID:37787768
- pof3: pof3delta (deletion, cell growth assay) PMID:37787768
- pog1: pog1delta (deletion, cell growth assay) PMID:37787768
- pom1 (DYRK family cell polarity protein kinase Pom1): pom1delta (deletion, cell growth assay) PMID:37787768
- pos1: pos1delta (deletion, cell growth assay) PMID:37787768
- pos5: pos5delta (deletion, cell growth assay) PMID:37787768
- ppa1: ppa1delta (deletion, cell growth assay) PMID:37787768
- ppa2 (serine/threonine protein phosphatase PP2A catalytic subunit Ppa2): ppa2delta (deletion, cell growth assay) PMID:37787768
- ppa3: ppa3delta (deletion, cell growth assay) PMID:37787768
- ppk11: ppk11delta (deletion, cell growth assay) PMID:37787768
- ppk14: ppk14delta (deletion, cell growth assay) PMID:37787768
- ppk18: ppk18delta (deletion, cell growth assay) PMID:37787768
- ppk26: pan302delta (deletion, cell growth assay) PMID:37787768
- ppk29: ppk29delta (deletion, cell growth assay) PMID:37787768
- ppk38: ppk38delta (deletion, cell growth assay) PMID:37787768
- ppk8: ppk8delta (deletion, cell growth assay) PMID:37787768
- ppr1: ppr1delta (deletion, cell growth assay) PMID:37787768
- ppr10: ppr10delta (deletion, cell growth assay) PMID:37787768
- ppr3: ppr3delta (deletion, cell growth assay) PMID:37787768
- ppr7: ppr7delta (deletion, cell growth assay) PMID:37787768
- ppr8: ppr8delta (deletion, cell growth assay) PMID:37787768
- pre6 (proteasome core particle subunit alpha 4): pre6delta (deletion, cell growth assay) PMID:37787768
- pre9: pre9delta (deletion, cell growth assay) PMID:37787768
- prf1: prf1delta (deletion, cell growth assay) PMID:37787768
- pro1: pro1delta (deletion, cell growth assay) PMID:37787768
- pro2 (glutamate 5-kinase): pro2delta (deletion, cell growth assay) PMID:37787768
- prr1: prr1delta (deletion, cell growth assay) PMID:37787768
- prt1 (transcription factor): prt1delta (deletion, cell growth assay) PMID:37787768
- prw1: prw1delta (deletion, cell growth assay) PMID:37787768
- prz1: prz1delta (deletion, cell growth assay) PMID:37787768
- psd1: psd1delta (deletion, cell growth assay) PMID:37787768
- psg1: psg1delta (deletion, cell growth assay) PMID:37787768
- psg2: psg2delta (deletion, cell growth assay) PMID:37787768
- ptc1: ptc1delta (deletion, cell growth assay) PMID:37787768
- ptc2: ptc2delta (deletion, cell growth assay) PMID:37787768
- ptc4: ptc4delta (deletion, cell growth assay) PMID:37787768
- ptf2: ptf2delta (deletion, cell growth assay) PMID:37787768
- pub1: pub1delta (deletion, cell growth assay) PMID:37787768
- pub3: pub3delta (deletion, cell growth assay) PMID:37787768
- puf1: puf1delta (deletion, cell growth assay) PMID:37787768
- puf4: puf4delta (deletion, cell growth assay) PMID:37787768
- puf5: puf5delta (deletion, cell growth assay) PMID:37787768
- pus1: pus1delta (deletion, cell growth assay) PMID:37787768
- pus2: pus2delta (deletion, cell growth assay) PMID:37787768
- pus7: pus7delta (deletion, cell growth assay) PMID:37787768
- pwi1 (splicing coactivator Pwi1): pwi1delta (deletion, cell growth assay) PMID:37787768
- pxa1: pxa1delta (deletion, cell growth assay) PMID:37787768
- pxl1: pxl1delta (deletion, cell growth assay) PMID:37787768
- pxr1: pxr1delta (deletion, cell growth assay) PMID:37787768
- pzh1: pzh1delta (deletion, cell growth assay) PMID:37787768
- qcr2: qcr2delta (deletion, cell growth assay) PMID:37787768
- qcr8: qcr8delta (deletion, cell growth assay) PMID:37787768
- rad17: rad17delta (deletion, cell growth assay) PMID:37787768
- rad26: rad26delta (deletion, cell growth assay) PMID:37787768
- rad3: rad3delta (deletion, cell growth assay) PMID:37787768
- rad31: rad31delta (deletion, cell growth assay) PMID:37787768
- rad50: rad50delta (deletion, cell growth assay) PMID:37787768
- rad51: rad51delta (deletion, cell growth assay) PMID:37787768
- rad52: rad52delta (deletion, cell growth assay) PMID:37787768
- rad55: rad55delta (deletion, cell growth assay) PMID:37787768
- rad57: rad57delta (deletion, cell growth assay) PMID:37787768
- raf1: raf1delta (deletion, cell growth assay) PMID:37787768
- rav1: rav1delta (deletion, cell growth assay) PMID:37787768
- rav2: rav2delta (deletion, cell growth assay) PMID:37787768
- rbd2: rbd2delta (deletion, cell growth assay) PMID:37787768
- rbk1: rbk1delta (deletion, cell growth assay) PMID:37787768
- rbm8: rbm8delta (deletion, cell growth assay) PMID:37787768
- rcf2: rcf2delta (deletion, cell growth assay) PMID:37787768
- rcn1: rcn1delta (deletion, cell growth assay) PMID:37787768
- rdp1: rdp1delta (deletion, cell growth assay) PMID:37787768
- rec14: rec14delta (deletion, cell growth assay) PMID:37787768
- red1: red1delta (deletion, cell growth assay) PMID:37787768
- reg1: reg1delta (deletion, cell growth assay) PMID:37787768
- rei1: rei1delta (deletion, cell growth assay) PMID:37787768
- res2: res2delta (deletion, cell growth assay) PMID:37787768
- rev3: rev3delta (deletion, cell growth assay) PMID:37787768
- rev7: rev7delta (deletion, cell growth assay) PMID:37787768
- rex2: rex2delta (deletion, cell growth assay) PMID:37787768
- rex4 (exoribonuclease Rex4): rex4delta (deletion, cell growth assay) PMID:37787768
- rga10 (Rho-type GTPase-activating protein): rga10delta (deletion, cell growth assay) PMID:37787768
- rga6: rga6delta (deletion, cell growth assay) PMID:37787768
- rga7: rga7delta (deletion, cell growth assay) PMID:37787768
- rga8: rga8delta (deletion, cell growth assay) PMID:37787768
- rgp1: rgp1delta (deletion, cell growth assay) PMID:37787768
- rho4: rho4delta (deletion, cell growth assay) PMID:37787768
- rhp14: rhp14delta (deletion, cell growth assay) PMID:37787768
- rhp23: rhp23delta (deletion, cell growth assay) PMID:37787768
- rhp41 (DNA repair protein Rhp41): rhp41delta (deletion, cell growth assay) PMID:37787768
- rhp6: rhp6delta (deletion, cell growth assay) PMID:37787768
- rhp7: rhp7delta (deletion, cell growth assay) PMID:37787768
- ric1: ric1delta (deletion, cell growth assay) PMID:37787768
- rik1: rik1delta (deletion, cell growth assay) PMID:37787768
- rkr1: rkr1delta (deletion, cell growth assay) PMID:37787768
- rlc1: rlc1delta (deletion, cell growth assay) PMID:37787768
- rmr1 (meiotic recombination protein): rmr1delta (deletion, cell growth assay) PMID:37787768
- rnc1: rnc1delta (deletion, cell growth assay) PMID:37787768
- rnf13: rnf13delta (deletion, cell growth assay) PMID:37787768
- rnf170: rnf170delta (deletion, cell growth assay) PMID:37787768
- rng8: rng8delta (deletion, cell growth assay) PMID:37787768
- rng9: rng9delta (deletion, cell growth assay) PMID:37787768
- rnh201: rnh201delta (deletion, cell growth assay) PMID:37787768
- rod1: rod1delta (deletion, cell growth assay) PMID:37787768
- rog1 (lipase): rog1delta (deletion, cell growth assay) PMID:37787768
- rok1: rok1delta (deletion, cell growth assay) PMID:37787768
- rox3: rox3delta (deletion, cell growth assay) PMID:37787768
- rpa12: rpa12delta (deletion, cell growth assay) PMID:37787768
- rpa34: rpa34delta (deletion, cell growth assay) PMID:37787768
- rpb9: rpb9delta (deletion, cell growth assay) PMID:37787768
- rpl1001: rpl1001delta (deletion, cell growth assay) PMID:37787768
- rpl1002: rpl1002delta (deletion, cell growth assay) PMID:37787768
- rpl1101: rpl1101delta (deletion, cell growth assay) PMID:37787768
- rpl1102: rpl1102delta (deletion, cell growth assay) PMID:37787768
- rpl1202: rpl1202delta (deletion, cell growth assay) PMID:37787768
- rpl15 (60S ribosomal protein eL15): rpl15delta (deletion, cell growth assay) PMID:37787768
- rpl1502: rpl1502delta (deletion, cell growth assay) PMID:37787768
- rpl1601: rpl1601delta (deletion, cell growth assay) PMID:37787768
- rpl1602: rpl1602delta (deletion, cell growth assay) PMID:37787768
- rpl1701: rpl1701delta (deletion, cell growth assay) PMID:37787768
- rpl1702: rpl1702delta (deletion, cell growth assay) PMID:37787768
- rpl1801: rpl1801delta (deletion, cell growth assay) PMID:37787768
- rpl1902: rpl1902delta (deletion, cell growth assay) PMID:37787768
- rpl2001: rpl2001delta (deletion, cell growth assay) PMID:37787768
- rpl2002: rpl2002delta (deletion, cell growth assay) PMID:37787768
- rpl2102: rpl2102delta (deletion, cell growth assay) PMID:37787768
- rpl2301: rpl2301delta (deletion, cell growth assay) PMID:37787768
- rpl2401: rpl2401delta (deletion, cell growth assay) PMID:37787768
- rpl2402: rpl2402delta (deletion, cell growth assay) PMID:37787768
- rpl26: rpl26delta (deletion, cell growth assay) PMID:37787768
- rpl2702: rpl2702delta (deletion, cell growth assay) PMID:37787768
- rpl2802: rpl2802delta (deletion, cell growth assay) PMID:37787768
- rpl302: rpl302delta (deletion, cell growth assay) PMID:37787768
- rpl3202: rpl3202delta (deletion, cell growth assay) PMID:37787768
- rpl35A02: rpl35A02delta (deletion, cell growth assay) PMID:37787768
- rpl3601: rpl3601delta (deletion, cell growth assay) PMID:37787768
- rpl3602: rpl3602delta (deletion, cell growth assay) PMID:37787768
- rpl3702: rpl3702delta (deletion, cell growth assay) PMID:37787768
- rpl3703: rpl3703delta (deletion, cell growth assay) PMID:37787768
- rpl3801: rpl3801delta (deletion, cell growth assay) PMID:37787768
- rpl3802: rpl3802delta (deletion, cell growth assay) PMID:37787768
- rpl4301: rpl4301delta (deletion, cell growth assay) PMID:37787768
- rpl4302: rpl4302delta (deletion, cell growth assay) PMID:37787768
- rpl501: rpl501delta (deletion, cell growth assay) PMID:37787768
- rpl502: rpl502delta (deletion, cell growth assay) PMID:37787768
- rpl702: rpl702delta (deletion, cell growth assay) PMID:37787768
- rpl901 (60S ribosomal protein L9): rpl901delta (deletion, cell growth assay) PMID:37787768
- rpm1: rpm1delta (deletion, cell growth assay) PMID:37787768
- rpm2: rpm2delta (deletion, cell growth assay) PMID:37787768
- rpn10: rpn10delta (deletion, cell growth assay) PMID:37787768
- rpp101: rpp101delta (deletion, cell growth assay) PMID:37787768
- rpp102: rpp102delta (deletion, cell growth assay) PMID:37787768
- rpp103: rpp103delta (deletion, cell growth assay) PMID:37787768
- rpp202: rpp202delta (deletion, cell growth assay) PMID:37787768
- rpp203: rpp203delta (deletion, cell growth assay) PMID:37787768
- rps001: rps001delta (deletion, cell growth assay) PMID:37787768
- rps1002 (40S ribosomal protein eS10): rps1002delta (deletion, cell growth assay) PMID:37787768
- rps1101: rps1101delta (deletion, cell growth assay) PMID:37787768
- rps1201: rps1201delta (deletion, cell growth assay) PMID:37787768
- rps1402: rps1402delta (deletion, cell growth assay) PMID:37787768
- rps1501: rps1501delta (deletion, cell growth assay) PMID:37787768
- rps1602 (40S ribosomal protein uS9): rps1602delta (deletion, cell growth assay) PMID:37787768
- rps1702: rps1702delta (deletion, cell growth assay) PMID:37787768
- rps2201: rps2201delta (deletion, cell growth assay) PMID:37787768
- rps23: rps23delta (deletion, cell growth assay) PMID:37787768
- rps2801: rps2801delta (deletion, cell growth assay) PMID:37787768
- rps3001: rps3001delta (deletion, cell growth assay) PMID:37787768
- rps3002: rps3002delta (deletion, cell growth assay) PMID:37787768
- rps602: rps602delta (deletion, cell growth assay) PMID:37787768
- rps801 (40S ribosomal protein eS8): rps801delta (deletion, cell growth assay) PMID:37787768
- rqc1: rqc1delta (deletion, cell growth assay) PMID:37787768
- rqc2: rqc2delta (deletion, cell growth assay) PMID:37787768
- rqh1: rqh1delta (deletion, cell growth assay) PMID:37787768
- rqt2 (ATP-dependent RNA helicase): rqt2delta (deletion, cell growth assay) PMID:37787768
- rrp17: rrp17delta (deletion, cell growth assay) PMID:37787768
- rrp2: rrp2delta (deletion, cell growth assay) PMID:37787768
- rsa1: rsa1delta (deletion, cell growth assay) PMID:37787768
- rsa3: rsa3delta (deletion, cell growth assay) PMID:37787768
- rsc1: rsc1delta (deletion, cell growth assay) PMID:37787768
- rsc4: rsc4delta (deletion, cell growth assay) PMID:37787768
- rsn1: rsn1delta (deletion, cell growth assay) PMID:37787768
- rsp1: rsp1delta (deletion, cell growth assay) PMID:37787768
- rsv1: rsv1delta (deletion, cell growth assay) PMID:37787768
- rsv2: rsv2delta (deletion, cell growth assay) PMID:37787768
- rtf1: rtf1delta (deletion, cell growth assay) PMID:37787768
- rtn1: rtn1delta (deletion, cell growth assay) PMID:37787768
- rtt106: rtt106delta (deletion, cell growth assay) PMID:37787768
- rud3: rud3delta (deletion, cell growth assay) PMID:37787768
- rxt2: rxt2delta (deletion, cell growth assay) PMID:37787768
- ryh1: ryh1delta (deletion, cell growth assay) PMID:37787768
- saf4 (splicing-associated factor Saf4): saf4delta (deletion, cell growth assay) PMID:37787768
- saf5: saf5delta (deletion, cell growth assay) PMID:37787768
- sal3 (karyopherin/importin beta family nuclear import signal receptor Sal3): sal3delta (deletion, cell growth assay) PMID:37787768
- san1: san1delta (deletion, cell growth assay) PMID:37787768
- sap14 (Pre-mRNA branch site p14-like protein): sap14delta (deletion, cell growth assay) PMID:37787768
- sap18: sap18delta (deletion, cell growth assay) PMID:37787768
- say1: say1delta (deletion, cell growth assay) PMID:37787768
- sbh1: sbh1delta (deletion, cell growth assay) PMID:37787768
- scd2: scd2delta (deletion, cell growth assay) PMID:37787768
- scs7: scs7delta (deletion, cell growth assay) PMID:37787768
- sdc1: sdc1delta (deletion, cell growth assay) PMID:37787768
- sde2: sde2delta (deletion, cell growth assay) PMID:37787768
- sdg1: sdg1delta (deletion, cell growth assay) PMID:37787768
- sdo1: sdo1delta (deletion, cell growth assay) PMID:37787768
- sds21: sds21delta (deletion, cell growth assay) PMID:37787768
